# NCIH2170

Organism: Homo sapiens
Source: Harmonizome dataset CCLE Cell Line Gene Expression Profiles
Set type: cell line
Association: gene-cell line associations by differential expression of gene across cell lines
Measurement: gene expression by microarray

High expression (264):
TCAP, SIKE1, PVT1, TSC2, CSDE1, TRIM33, NRAS, POLR1G, PAX9, CDC6, NHERF2, G6PD, TTC22, DHRS4-AS1, BCAS2, MIEN1, RPPH1, FASTKD2, ZNF746, PNN, DNM3, DPY19L1P1, CAPN10, AP2B1, AIMP1,
HSPBP1, STRN4, ATP5F1C, AKT1S1, CLEC2L, GEMIN2, PITRM1, SCNN1A, ABCE1, IPO4, PRKAR1B, OR7A10, PRORP, RAPGEFL1, ERBB2, TRAPPC6B, PPP2R1A, PLA2G10, OSGIN1, FAM177A1, PGAP3, AP2A1, PPP2R3C, PNMT, PHKA1,
RAC3, MAFG, BRMS1L, PRMT1, MARS2, SOX21, CCT5, WIPF2, TRIM28, NDUFA3, CLEC10A, CRACR2B, TMEM33, CISD2, TALDO1, FBXL17, LINC00615, EMC8, TAC1, CLDN8, NR0B1, DHX34, CLDN10, SEC23A, EI24,
HNRNPUL1, BOLA3, ME1, CDH26, ZBTB7B, ESX1, EGFL6, DUS1L, SEMA3E, MIPOL1, ZPBP2, BPIFB1, CTU2, SAMD4B, GSR, CYP2E1, DBNL, GAN, LINC01587, ENOPH1, BRCC3, LINC02875, AHCY, PRPF31, ADISSP,
MORC2-AS1, BCS1L, CABYR, KARS1, RHBDL1, MYH13, GPD2, RPE, MRPS35, SH3D19, SCAF1, IFRD1, NPRL3, PTOV1, CD101, SYTL5, KRT4, MUC5B, PICK1, ZDHHC9, GRB7, SLC4A2, NUDT9, PPA2, H2BC7,
CNOT3, CAPN9, BMPR1B, RALGAPA1, ABHD4, ANKRD16, LOC100505478, ZNF787, ITPA, CD163L1, GDPD3, ARHGAP35, ECI1, CAPNS1, ISOC2, WNK2, ZMYND11, KLRD1, ETNPPL, COA6, NKX2-8, LOC93622, IRAK1, MTERF4, PRMT3,
HS6ST2, UBE2M, ELF3, UCHL3, THEM6, IRF2BP1, ARV1, UNKL, MTA1, BMF, PNKD, H2BC21, HIBCH, FECH, PLCB1, SRRM5, DDX18, CTSC, GNL3L, POU2AF2, PGD, B3GNT3, MIDN, ZNF580, SLC6A5,
B3GNT7, MIA2, SMPD2, ANP32CP, ADAT1, PPP5C, GNRH2, WFDC3, CLPTM1, VSTM2L, NDUFA10, FARSB, TTC5, U2AF2, EPHX1, APRT, GSTA1, RRP15, AKT2, IARS2, GCNT4, SPTBN2, FZD5, PPP1R7, WDR24,
ASNSD1, DMRT3, TMEM192, SAP18, SOCS4, KIAA1549, PCDH20, SDAD1, AGR2, RPUSD1, LIG1, ADAM15, HNRNPUL2, GALNT13, CRIPAK, POLDIP2, DNPEP, SLC25A15, PEX5, PRR12, TGM6, NCF2, DTD2, CYP1B1, FIZ1,
ZC3H18, TFAP4, KRT78, TAS2R40, SRXN1, SSRP1, STARD3, CCDC160, ACOT13, PCBP1, ZNF146, PSMA6, TEX261, CARS2, MTRF1, ORC2, PRR19, DLST, LSMEM1, H2AX, CNGB3, PUS7, DENND11, PNKP, MTMR2,
KRTAP2-4, GMFB, FBXL8, ARMCX5, VARS1, NUFIP1, KBTBD6, CHMP4B, EYA4, GSTP1, ADGRV1, GPI, CHMP4A, NXT2

Low expression (136):
- IFT81 (intraflagellar transport 81)
- MAGEL2 (MAGE family member L2)
- RAB8B (RAB8B, member RAS oncogene family)
- ANKRD34C (ankyrin repeat domain 34C)
- CFAP210 (cilia and flagella associated protein 210)
- LOC100130856
- YAF2 (YY1 associated factor 2)
- ERC1 (ELKS/RAB6-interacting/CAST family member 1)
- MGP (matrix Gla protein)
- UBXN7 (UBX domain protein 7)
- VTN (vitronectin)
- KLHL34 (kelch like family member 34)
- H1-9P (H1.9 linker histone, pseudogene)
- PPP1R21 (protein phosphatase 1 regulatory subunit 21)
- HELB (DNA helicase B)
- PPARA (peroxisome proliferator activated receptor alpha)
- COQ10A (coenzyme Q10A)
- LOC100506713
- TMCO2 (transmembrane and coiled-coil domains 2)
- DRC9 (dynein regulatory complex subunit 9)
- KCNE1 (potassium voltage-gated channel subfamily E regulatory subunit 1)
- ABHD6 (abhydrolase domain containing 6, acylglycerol lipase)
- ASPA (aspartoacylase)
- CCR9 (C-C motif chemokine receptor 9)
- KEAP1 (kelch like ECH associated protein 1)
- AKIP1 (A-kinase interacting protein 1)
- ATG2A (autophagy related 2A)
- KCND1 (potassium voltage-gated channel subfamily D member 1)
- PAK1 (p21 (RAC1) activated kinase 1)
- SEMG1 (semenogelin 1)
- RASA2 (RAS p21 protein activator 2)
- KCTD10 (potassium channel tetramerization domain containing 10)
- MEIG1 (meiosis/spermiogenesis associated 1)
- CLDN20 (claudin 20)
- FXR1 (FMR1 autosomal homolog 1)
- SLC26A7 (solute carrier family 26 member 7)
- PDCD4 (programmed cell death 4)
- PF4V1 (platelet factor 4 variant 1)
- TRIM9 (tripartite motif containing 9)
- KRTAP3-2 (keratin associated protein 3-2)
- PINK1 (PTEN induced kinase 1)
- CSF2RB (colony stimulating factor 2 receptor subunit beta)
- PLG (plasminogen)
- C7orf57 (chromosome 7 open reading frame 57)
- PAIP2 (poly(A) binding protein interacting protein 2)
- SLC39A12 (solute carrier family 39 member 12)
- CERS5 (ceramide synthase 5)
- TESK2 (testis associated actin remodelling kinase 2)
- BCAR4 (breast cancer anti-estrogen resistance 4)
- XRN1 (5'-3' exoribonuclease 1)
- ARSG (arylsulfatase G)
- GLT8D1 (glycosyltransferase 8 domain containing 1)
- SLC18A2 (solute carrier family 18 member A2)
- HCFC2 (host cell factor C2)
- REG1B (regenerating family member 1 beta)
- ABCA6 (ATP binding cassette subfamily A member 6)
- C10orf88 (chromosome 10 open reading frame 88)
- YBEY (ybeY metalloendoribonuclease)
- ISLR (immunoglobulin superfamily containing leucine rich repeat)
- PLBD2 (phospholipase B domain containing 2)
- RNF217-AS1 (RNF217 antisense RNA 1)
- IFT122 (intraflagellar transport 122)
- MYH16 (myosin heavy chain 16)
- RWDD2A (RWD domain containing 2A)
- HHATL (hedgehog acyltransferase like)
- PLCL1 (phospholipase C like 1 (inactive))
- PLPP1 (phospholipid phosphatase 1)
- RGS13 (regulator of G protein signaling 13)
- CFAP52 (cilia and flagella associated protein 52)
- ADAMTS13 (ADAM metallopeptidase with thrombospondin type 1 motif 13)
- SRR (serine racemase)
- CNGA3 (cyclic nucleotide gated channel subunit alpha 3)
- UBE2QL1 (ubiquitin conjugating enzyme E2 QL1)
- CALCOCO1 (calcium binding and coiled-coil domain 1)
- GRIK2 (glutamate ionotropic receptor kainate type subunit 2)
- MON2 (MON2 regulator of endosome-to-Golgi trafficking)
- ADAMTSL4 (ADAMTS like 4)
- LINC00307 (long independently transcribed non-coding RNA 307)
- PPDPFL (pancreatic progenitor cell differentiation and proliferation factor like)
- SLC31A2 (solute carrier family 31 member 2)
- RETREG2 (reticulophagy regulator family member 2)
- LINC00242 (long independently transcribed non-coding RNA 242)
- ZDHHC1 (zDHHC palmitoyltransferase 1)
- INSC (INSC spindle orientation adaptor protein)
- SUCNR1 (succinate receptor 1)
- CLIP2 (CAP-Gly domain containing linker protein 2)
- SH3BGR (SH3 domain binding glutamate rich protein)
- EMILIN2 (elastin microfibril interfacer 2)
- PPP1R18 (protein phosphatase 1 regulatory subunit 18)
- DIABLO (diablo IAP-binding mitochondrial protein)
- ZBTB34 (zinc finger and BTB domain containing 34)
- CHRNA6 (cholinergic receptor nicotinic alpha 6 subunit)
- RAB5B (RAB5B, member RAS oncogene family)
- LOC100505851
- LOC646214 (p21 (RAC1) activated kinase 2 pseudogene)
- FNIP1 (folliculin interacting protein 1)
- TMEM67 (transmembrane protein 67)
- UBE3B (ubiquitin protein ligase E3B)
- ITGBL1 (integrin subunit beta like 1)
- GAA (alpha glucosidase)
- CD47 (CD47 molecule)
- HACD1 (3-hydroxyacyl-CoA dehydratase 1)
- HP1BP3 (heterochromatin protein 1 binding protein 3)
- BEND2 (BEN domain containing 2)
- APBA1 (amyloid beta precursor protein binding family A member 1)
- OTOGL (otogelin like)
- KSR2 (kinase suppressor of ras 2)
- KIF3C (kinesin family member 3C)
- DNAJC17 (DnaJ heat shock protein family (Hsp40) member C17)
- MIER1 (MIER1 transcriptional regulator)
- TMEM263 (transmembrane protein 263)
- TIGIT (T cell immunoreceptor with Ig and ITIM domains)
- LINC01547 (long independently transcribed non-coding RNA 1547)
- MACF1 (microtubule actin crosslinking factor 1)
- VPS29 (VPS29 retromer complex component)
- P2RX3 (purinergic receptor P2X 3)
- DYRK3 (dual specificity tyrosine phosphorylation regulated kinase 3)
- OGFOD2 (2-oxoglutarate and iron dependent oxygenase domain containing 2)
- AMDHD1 (amidohydrolase domain containing 1)
- CHST14 (carbohydrate sulfotransferase 14)
- TTC1 (tetratricopeptide repeat domain 1)
- SETX (senataxin)
- ATXN7L1 (ataxin 7 like 1)
- LOC100130219
- C3orf70 (chromosome 3 open reading frame 70)
- DRP2 (dystrophin related protein 2)
- SYF2 (SYF2 pre-mRNA splicing factor)
- DMRTC2 (DMRT like family C2)
- CSNK1G1 (casein kinase 1 gamma 1)
- THAP3 (THAP domain containing 3)
- DIRAS3 (DIRAS family GTPase 3)
- COL6A6 (collagen type VI alpha 6 chain)
- SLC2A6 (solute carrier family 2 member 6)
- PRSS50 (serine protease 50)
- IKBIP (IKBKB interacting protein)
- KATNAL1 (katanin catalytic subunit A1 like 1)
